Organism: Rattus norvegicus
Source: Alliance of Genome Resources disease annotations
Evidence codes: IEA electronic annotation; IEP expression pattern

Associated genes (3):
- Ace (angiotensin I converting enzyme): marker, IEP PMID:18419956
- Agt (angiotensinogen): implicated via orthology, IEA based on AGT (Hsa)
- Mthfr (methylenetetrahydrofolate reductase): implicated via orthology, IEA based on MTHFR (Hsa)

Disease: coarctation of the aorta
A congenital heart disease that is characterized by the luminal narrowing of the thoracic aortic arch, typically located just beyond the left subclavian artery. This narrowing creates an obstruction that can lead to significant cardiovascular complications, including systemic hypertension, left ventricular hypertrophy, and eventually heart failure.
Identifier: DOID:0051054
Synonyms: Aorta Coarctation; Aorta Dominant Coarctation; Aortic Coarctation; Aortic Coarctations; Coarctation of Aorta; Coarctation of Aorta Dominant
Parent terms: is a congenital heart disease
